Cell type: Macrophage, Bone marrow, Hepatocellular Carcinoma
Species: Homo sapiens
Database: CellMarker 2.0
Cell Ontology: CL:0000235
Papers: Myeloid signature reveals immune contexture and predicts the prognosis of hepatocellular carcinoma. The Journal of clinical investigation 2020 (PMID 32497024)
Tissue: Bone marrow
Condition: Hepatocellular Carcinoma

Marker genes (5):
- CD163 (CD163 molecule): experiment (PMID 32497024)
- CD68 (CD68 molecule): experiment (PMID 32497024)
- MRC1 (mannose receptor C-type 1): reported as CD206; experiment (PMID 32497024)
- MSR1 (macrophage scavenger receptor 1): reported as CD204; experiment (PMID 32497024)
- SIGLEC1 (sialic acid binding Ig like lectin 1): reported as CD169; experiment (PMID 32497024)
